Organism: Homo sapiens
Source: Harmonizome dataset GO Biological Process Annotations 2023
Set type: biological process
Association: gene-biological process associations from curated gene annotations
Measurement: association by literature curation

Genes (17):
- PKIB (cAMP-dependent protein kinase inhibitor beta)
- MAPK1 (mitogen-activated protein kinase 1)
- NABP2 (nucleic acid binding protein 2)
- TNKS2 (tankyrase 2)
- NEK2 (NIMA related kinase 2)
- RTEL1 (regulator of telomere elongation helicase 1)
- MAP3K4 (mitogen-activated protein kinase kinase kinase 4)
- MAPK3 (mitogen-activated protein kinase 3)
- PNKP (polynucleotide kinase 3'-phosphatase)
- AURKB (aurora kinase B)
- MAPK15 (mitogen-activated protein kinase 15)
- TNKS (tankyrase)
- NEK7 (NIMA related kinase 7)
- PRKCQ (protein kinase C theta)
- MAPKAPK5 (MAPK activated protein kinase 5)
- HNRNPD (heterogeneous nuclear ribonucleoprotein D)
- MAP2K7 (mitogen-activated protein kinase kinase 7)

Gene set: positive regulation of telomere capping
Link: http://amigo.geneontology.org/amigo/term/GO_1904355
